Organism: Homo sapiens
Source: miEAA, miRBase Chromosomes precursor

microRNAs (82):
hsa-mir-10399, hsa-mir-10525, hsa-mir-106b, hsa-mir-11400, hsa-mir-1183, hsa-mir-1200, hsa-mir-12119, hsa-mir-1285-1, hsa-mir-129-1, hsa-mir-1302-6, hsa-mir-148a, hsa-mir-153-2, hsa-mir-182, hsa-mir-183, hsa-mir-196b, hsa-mir-25, hsa-mir-29a, hsa-mir-29b-1, hsa-mir-3146, hsa-mir-3147, hsa-mir-335, hsa-mir-339, hsa-mir-3609, hsa-mir-3654, hsa-mir-3666,
hsa-mir-3683, hsa-mir-3907, hsa-mir-3914-1, hsa-mir-3914-2, hsa-mir-3943, hsa-mir-4283-1, hsa-mir-4283-2, hsa-mir-4284, hsa-mir-4285, hsa-mir-4467, hsa-mir-4468, hsa-mir-4648, hsa-mir-4649, hsa-mir-4650-1, hsa-mir-4650-2, hsa-mir-4651, hsa-mir-4652, hsa-mir-4653, hsa-mir-4655, hsa-mir-4656, hsa-mir-4657, hsa-mir-4658, hsa-mir-489, hsa-mir-490, hsa-mir-5090,
hsa-mir-548f-4, hsa-mir-548n, hsa-mir-548o, hsa-mir-550a-1, hsa-mir-550a-2, hsa-mir-550a-3, hsa-mir-550b-1, hsa-mir-550b-2, hsa-mir-5692a-1, hsa-mir-5692c-2, hsa-mir-5707, hsa-mir-589, hsa-mir-590, hsa-mir-591, hsa-mir-592, hsa-mir-593, hsa-mir-595, hsa-mir-6132, hsa-mir-6133, hsa-mir-6509, hsa-mir-653, hsa-mir-671, hsa-mir-6836, hsa-mir-6837, hsa-mir-6838,
hsa-mir-6839, hsa-mir-6840, hsa-mir-6874, hsa-mir-6875, hsa-mir-6892, hsa-mir-93, hsa-mir-96

microRNA set: Chromosome 7
